Organism: Homo sapiens
Source: DSigDB
Evidence: text mining of abstracts

Genes named with it (8):
- ACKR5 (atypical chemokine receptor 5): PMID 22391529, 22391529, 20432237, 20432237, 22966985, 23991114
- BAK1 (BCL2 antagonist/killer 1): PMID 23824009, 20519865, 24883013, 23150620, 22167541, 21999224
- ICAM1 (intercellular adhesion molecule 1): PMID 19760156, 21721923, 21437201, 23991114, 23991114
- IL6 (interleukin 6): PMID 23792171, 20937349, 20379016, 24288119, 24722696, 22391529
- LDHA (lactate dehydrogenase A): PMID 23737659, 22153639, 22049909, 22605930, 24462278
- OCLN (occludin): PMID 23055659, 19729060, 22815857, 24632558, 21437201
- OPTN (optineurin): PMID 20146380, 19729060, 22278771, 20711265, 22605930, 24462278
- TRAPPC9 (trafficking protein particle complex subunit 9): PMID 22442734, 23150620, 24837074, 22375797, 23620425, 23518768

Compound: Benzalkonii chloridum
